# lymphangioma

Organism: Rattus norvegicus
Source: Rat Genome Database disease ontology annotations
Evidence codes: ISO sequence orthology

A benign vascular tumor that is composed of dilated lymphatic channels.

Genes annotated directly (4):
- Pik3ca (phosphatidylinositol-4,5-bisphosphate 3-kinase, catalytic subunit alpha): ISO from ClinVar PMID:15016963
- Kdr (kinase insert domain receptor): ISO PMID:17584927
- Nras (NRAS proto-oncogene, GTPase): ISO from ClinVar PMID:12727991
- Flt4 (Fms related receptor tyrosine kinase 4): ISO PMID:17584927

Further genes annotated to more specific terms (32):
Ryr1, Ppp1cb, Igf2bp1, Lztr1, Ascc1, Arid1a, Sufu, Cftr, Neb, Tet2, Ccnd2, Pafah1b1, Rac1, Smarcb1, Chka, Col1a1, Ptpn11, Mgat2, Ccnd1, Nipbl, Rbp4, Axin2, Nkx2-5, Col11a2, Sos1,
Cbl, Kmt2c, Piezo1, Trio, Cdc42, Cacna1d, Sec23b

Identifier: DOID:1475
Synonyms: benign lymphangioma; Cavernous Lymphangioma; cavernous lymphangiomas; congenital lymphangioma; Lymphangioendothelioma; Lymphangioendotheliomas
Parent terms: is a benign vascular tumor; is a Lymphatic Vessel Tumors
Child terms with annotated genes: colonic benign neoplasm (9); cystic lymphangioma (24)
